Organism: Homo sapiens
Source: Harmonizome dataset GWASdb SNP-Disease Associations
Set type: disease
Association: gene-disease associations by manual GWAS curation
Measurement: genetic association by data aggregation from genome-wide association and other genetic association studies

Genes (55):
- TERT (telomerase reverse transcriptase)
- AGBL1 (AGBL carboxypeptidase 1)
- CRACR2A (calcium release activated channel regulator 2A)
- CD53 (CD53 molecule)
- FREM2 (FRAS1 related extracellular matrix 2)
- MCPH1 (microcephalin 1)
- TTC7B (tetratricopeptide repeat domain 7B)
- MCM5 (minichromosome maintenance complex component 5)
- NKAIN2 (sodium/potassium transporting ATPase interacting 2)
- SPAG16 (sperm associated antigen 16)
- CAMKK1 (calcium/calmodulin dependent protein kinase kinase 1)
- PPCDC (phosphopantothenoylcysteine decarboxylase)
- MTCL1 (microtubule crosslinking factor 1)
- HDAC9 (histone deacetylase 9)
- ELL (elongation factor for RNA polymerase II)
- SLC17A5 (solute carrier family 17 member 5)
- CPNE9 (copine family member 9)
- GNG4 (G protein subunit gamma 4)
- RBFOX1 (RNA binding fox-1 homolog 1)
- GPR156 (G protein-coupled receptor 156)
- MAGI2 (membrane associated guanylate kinase, WW and PDZ domain containing 2)
- HIBCH (3-hydroxyisobutyryl-CoA hydrolase)
- NID1 (nidogen 1)
- OBP2A (odorant binding protein 2A)
- ELMO1 (engulfment and cell motility 1)
- APBB1IP (amyloid beta precursor protein binding family B member 1 interacting protein)
- SLC6A17 (solute carrier family 6 member 17)
- PTPRZ1 (protein tyrosine phosphatase receptor type Z1)
- MPP4 (MAGUK p55 scaffold protein 4)
- SEC16B (SEC16 homolog B, endoplasmic reticulum export factor)
- P2RY2 (purinergic receptor P2Y2)
- SV2B (synaptic vesicle glycoprotein 2B)
- FHIT (fragile histidine triad diadenosine triphosphatase)
- APLP2 (amyloid beta precursor like protein 2)
- CHST8 (carbohydrate sulfotransferase 8)
- KCND2 (potassium voltage-gated channel subfamily D member 2)
- RBM26 (RNA binding motif protein 26)
- DEUP1 (deuterosome assembly protein 1)
- AKAP19 (A-kinase anchoring protein 19)
- MACROD2 (mono-ADP ribosylhydrolase 2)
- AKR1C8 (aldo-keto reductase family 1 member C8)
- BAZ1A (bromodomain adjacent to zinc finger domain 1A)
- CHRNG (cholinergic receptor nicotinic gamma subunit)
- BRINP3 (BMP/retinoic acid inducible neural specific 3)
- AKR1C3 (aldo-keto reductase family 1 member C3)
- MARCHF1 (membrane associated ring-CH-type finger 1)
- PARVA (parvin alpha)
- SLIT2 (slit guidance ligand 2)
- MGAT4C (MGAT4 family member C)
- MSI2 (musashi RNA binding protein 2)
- FNDC8 (fibronectin type III domain containing 8)
- RBM26-AS1 (RBM26 antisense RNA 1)
- CTNND2 (catenin delta 2)
- IL36B (interleukin 36 beta)
- DNAH8 (dynein axonemal heavy chain 8)

Set: pneumonia
A lung disease that involves lung parenchyma or alveolar inflammation and abnormal alveolar filling with fluid (consolidation and exudation). It results from a variety of causes including infection with bacteria, viruses, fungi or parasites, and chemical or physical injury to the lungs. It is accompanied by fever, chills, cough, and difficulty in breathing. (Experimental Factor Ontology, EFO_0003106)
Link: http://jjwanglab.org/gwasdb/gwasdb2/gwasdb2/go_trait/DOID:552
